MLL1/2 complex
Homo sapiens, Harmonizome dataset GO Cellular Component Annotations 2023

A protein complex that can methylate lysine-4 of histone H3, and which contains either of the protein subunits MLL1 or MLL2 in human, or equivalent in other species. (Gene Ontology, GO_0044665)

Link: http://amigo.geneontology.org/amigo/term/GO:0044665
Set type: cellular component
Association: gene-cellular component associations from curated gene annotations
Measurement: association by literature curation

Genes (32):
HCFC1, RUVBL2, TAF7, RUVBL1, KAT8, PHF20, PELP1, SENP3, MEN1, CHD8, KMT2A, MGAM, INO80C, KMT2B, DPY30, KANSL1, ASH2L, BACC1, E2F6, WDR5, PRPF31, MCRS1, TAF4, TAF6, TAF9,
LAS1L, HCFC2, TEX10, TAF1, RNF2, RBBP5, MAX
